Organism: Homo sapiens
Source: Enrichr library TargetScan microRNA 2017
Set type: predicted targets of a microRNA
Resource: http://www.targetscan.org/

Genes (463):
AAK1, ABCC3, ABTB3, ACAP3, ACOT13, ACP3, ACSL1, ACVRL1, ADGRE2, AIPL1, AKAP11, AKAP5, ALDH7A1, ALPG, ALPP, ANAPC2, ANXA4, AP2A2, APOBEC3F, ARHGAP26, ARHGAP6, ARHGEF10, ARK2C, ARL2BP, ARLN,
ARMH3, ARX, ATCAY, ATG2A, ATP13A3, ATP7B, BANF2, BBS7, BCL2L2, BDP1, BEND3, BMI1, BOK, BRD4, BTN2A1, C1orf21, C1S, C2CD4A, C8orf58, CACNA1B, CASP10, CBLN1, CCDC170, CCDC185, CCDC30,
CCDC69, CCDC85C, CCN4, CCNYL1, CD274, CD28, CD300LB, CDHR1, CDKN2B, CDSN, CELF2, CELSR1, CENPN, CEP68, CFAP90, CFLAR, CHRM2, CHST15, CHST6, CIT, CLDN23, CLIC2, CLN8, CMTM4, CNIH2,
CNTN2, COMMD3-BMI1, CORO2A, COX19, CPTP, CRACR2B, CRHR1, CTNS, CTSV, CXCL12, DAGLA, DAPK2, DAPK3, DCAF12L2, DCTD, DDHD1, DENND5B, DGKD, DHRS13, DIABLO, DISC1, DLL1, DOK4, DOLPP1, DPEP1,
DPP9, DPYSL2, DTYMK, DZIP1, E2F4, EBF3, EDN3, EEPD1, EIF2AK1, EIF3I, ELAPOR1, ELFN2, EMC10, EML6, EPB41, EPO, ERGIC2, EXOSC2, EXTL1, F11R, F2RL3, FAM120C, FAM169A, FAM180A, FAM204A,
FAM20B, FAT2, FBRSL1, FBXW8, FCN2, FETUB, FEV, FGF18, FGFR2, FKTN, FLYWCH1, FNDC9, FOSL2, FOXD3, FOXE1, FXYD3, GBP6, GGA1, GGA2, GGCX, GIMAP8, GJC1, GK, GLYR1, GNAO1,
GOLGA3, GPC1, GPKOW, GPR179, GPT2, GRIN2A, GRK3, GSTM3, GTF2H5, GUCA1A, GUCY1A1, H1-10, H1-2, HAUS2, HDAC4, HEATR1, HEATR3, HEMK1, HIPK2, HLX, HMG20A, HNF4A, HOXA3, HS6ST3, HSPA12A,
HSPG2, HYOU1, ICA1L, ICMT, IFITM10, IL1R1, IL23R, ING5, INSR, IRS1, JAKMIP3, JMJD4, JPH3, KAAG1, KCNC1, KCNG1, KCNIP3, KCNK5, KCNK6, KCNN3, KCTD15, KIAA1549, KIF1A, KLHL5, KMO,
KRT2, LETM1, LGALS8, LHFPL3, LHFPL6, LILRB3, LRFN1, LRP2BP, LRP6, LRRC2, LRTM2, LTBP4, LZTS1, MALL, MAN2A2, MAP3K3, MAP4K2, MAPKAPK2, MARCHF6, MAT1A, MAX, MBD3, MCC, MED22, MGAT1,
MID1, MLF2, MOB3A, MSANTD1, MTRFR, MTRNR2L4, MYBBP1A, NACC2, NAIF1, NANOS1, NAXD, NCALD, NCOA7, NELL2, NES, NEU1, NEURL1B, NFASC, NFATC2IP, NHEJ1, NHERF2, NISCH, NME4, NME6, NMRK2,
NPHS1, NPLOC4, NRXN3, NUDT16, NUDT18, NUP62, NWD1, NYAP2, OBSL1, OPCML, OPRL1, ORAI2, ORC4, OTP, OTUB2, OTULINL, PACS1, PCDH1, PCDH12, PCSK4, PCSK6, PDK3, PDP2, PECAM1, PEX14,
PEX26, PFKFB3, PGP, PHACTR4, PHC2, PHF20, PIGX, PIKFYVE, PKNOX1, PLA2G15, PLCB3, PLEKHA8, PLEKHM3, PLXNA2, PMM1, PNPLA2, POLR2D, PPP1R13B, PPP2R1B, PPTC7, PREX1, PRP4K, PRRC2B, PRRX2, PURB,
PUS7, PYDC1, RAB21, RAB26, RAB3B, RAB40B, RABEP2, RABL3, RALGDS, RANBP3, RAPGEF1, RAPGEF3, RASD2, RASGEF1A, RASGEF1C, RBSN, RC3H1, RELA, REPS2, RHOB, RHOC, RIPK1, RMI2, RNF149, RPAIN,
RTL1, RTN2, RTN4R, RUFY3, RXRA, SAMD8, SAYSD1, SBK1, SCAMP4, SCAMP5, SCIN, SCN11A, SDC2, SDK2, SEC14L4, SEPSECS, SEPTIN3, SEPTIN5, SERPINE1, SFTPC, SGCD, SGSM1, SH3PXD2A, SHISA7, SIM2,
SIPA1L3, SIRPA, SLC13A5, SLC17A9, SLC22A1, SLC23A3, SLC24A2, SLC24A3, SLC25A15, SLC25A17, SLC26A5, SLC35D4, SLC35E4, SLC47A1, SLC7A1, SLC9A6, SLITRK3, SMIM12, SMURF1, SMYD4, SNED1, SNX30, SOCS5, SOWAHD, SOX14,
SOX3, SPN, SPPL2B, SPTLC2, ST6GALNAC5, STUM, STXBP1, SULT2A1, SYNGR1, SYS1, SYT2, TAB3, TAF4, TAFA5, TANC2, TBC1D25, TBC1D30, TBCD, TCF21, TEN1, TGFB3, TIGAR, TIPE1, TKTL1, TLCD3B,
TMEM120B, TMEM184A, TMEM86B, TMEM97, TMPRSS3, TNFRSF1B, TNKS, TNNI1, TNRC6B, TOR1A, TOR4A, TPM3, TPM4, TPSAB1, TPSB2, TRAF6, TRAPPC2L, TRIM14, TRIM26, TRIM68, TRMT44, TTBK1, TXNRD3, UBE2E3, UNC13A,
UNC5CL, UNK, UNKL, UPF1, URB1, VAX1, VMA12, VPS13C, VPS13D, VPS53, WDR20, WDR37, WDR5, WIPI2, WNT3A, XKR8, XRCC2, YIF1B, YPEL1, ZBTB42, ZBTB8B, ZC3H6, ZFP41, ZKSCAN8, ZNF275,
ZNF395, ZNF431, ZNF440, ZNF516, ZNF578, ZNF585A, ZNF623, ZNF665, ZNF669, ZNF704, ZNF862, ZNRF3, ZYG11B

Set: hsa-miR-3186-5p
